# L-phenylalanine catabolic process

Organism: Xenopus tropicalis
Source: Gene Ontology annotations
Aspect: biological process
Evidence codes: IBA biological aspect of ancestor; IEA electronic annotation

The chemical reactions and pathways resulting in the breakdown of L-phenylalanine.

Genes annotated directly (1):
- hpd-like.2 (4-hydroxyphenylpyruvate dioxygenase like gene 2): acts upstream of or within, IEA

Genes annotated directly: acts upstream of or within, IEA | involved in, IBA (5):
- fah (fumarylacetoacetate hydrolase (fumarylacetoacetase))
- gstz1 (glutathione S-transferase zeta 1)
- hgd (homogentisate 1,2-dioxygenase)
- pah (phenylalanine hydroxylase)
- tat (tyrosine aminotransferase)

Identifier: GO:0006559
Synonyms: L-phenylalanine breakdown; L-phenylalanine catabolism; L-phenylalanine degradation
Parent terms: is a amino acid catabolic process; is a aromatic amino acid catabolic process; is a proteinogenic amino acid catabolic process
